lymphangiogenesis (GO:0001946)
Mus musculus, miEAA, GO Annotations indirect mature

microRNAs (32):
mmu-miR-106a-5p, mmu-miR-124-3p, mmu-miR-126a-3p, mmu-miR-136-5p, mmu-miR-140-5p, mmu-miR-146a-5p, mmu-miR-150-5p, mmu-miR-15a-5p, mmu-miR-16-5p, mmu-miR-17-3p, mmu-miR-17-5p, mmu-miR-181a-5p, mmu-miR-20a-5p, mmu-miR-20b-5p, mmu-miR-29b-3p, mmu-miR-3065-5p, mmu-miR-329-3p, mmu-miR-340-5p, mmu-miR-362-3p, mmu-miR-370-3p, mmu-miR-381-3p, mmu-miR-466d-5p, mmu-miR-466f-3p, mmu-miR-466i-3p, mmu-miR-466i-5p,
mmu-miR-466k, mmu-miR-466l-5p, mmu-miR-471-5p, mmu-miR-499-5p, mmu-miR-503-5p, mmu-miR-539-3p, mmu-miR-93-5p
